Organism: Homo sapiens
Source: LncTarD

Positively regulated targets (1):
- EGFR (epidermal growth factor receptor): Hepatocellular carcinoma, interact with protein, immune evasion(+); PMID 28541302

Regulator (lncRNA or gene): AL163636.1
